Phenotype: Abnormal circulating T4 concentration
Species: Homo sapiens
Database: Human Phenotype Ontology gene annotations
Description: A deviation from the normal concentration of thyroxine in the blood. Thyroxine (also known as T4) is the main hormone secreted by the thyroid gland into the blood. It can be converted into the active form triiodothyronine (also known as T3).
Identifier: HP:0031505
Synonyms: Abnormal circulating T4 level; Abnormal circulating thyroxine level
Parent terms: is a Abnormal circulating thyroid hormone concentration
Child terms with annotated genes: Increased circulating T4 concentration (4); Decreased circulating T4 concentration (23)

Genes in whose patients this phenotype was looked for and not seen (1):
- GTPBP2 (GTP binding protein 2): Jaberi-Elahi syndrome (OMIM:617988, 0/3)

Further genes annotated to more specific terms (26):
ALG8 ALMS1 DUOX2 DUOXA2 FOXE1 GLIS3 HESX1 IYD KCNJ18 LHX3 LHX4 MAGEL2 NDN OCA2 PAX8 POU1F1 PROP1 SECISBP2 SLC5A5 SNRPN TG THRB TPO TRHR TSHB
TSHR
